Organism: Homo sapiens
Source: DSigDB
Evidence: approved drug, ChEMBL activity

Targets (2):
- ATXN2 (ataxin 2): Potency 39810.7 nM
- IDH1 (isocitrate dehydrogenase (NADP(+)) 1): Potency 9200.0 nM

Compound: Mefloquine hydrochloride
